Organism: Homo sapiens
Source: Enrichr library Rummagene signatures
Set type: gene sets mined from supplementary tables of open-access papers
Resource: https://rummagene.com/

Labelled up (430):
CEACAM5, RIMBP3, DCDC2, ZNF726, KLHL32, CRABP1, SELL, EFHD1, CRYM, SLC52A3, TARS3, TAL2, ARHGAP27, SSBP2, EDN2, FGF7, PRR29, NFE2, SRGAP3, NRXN2, CADM2, CCDC69, GNG4, EMCN, FAM135A,
OSBPL7, DOK4, SHC4, EFNB3, MAGI3, GRB14, WNT2B, IFI27, VIPR2, DMRTC1, PCDHB15, C1QTNF3, RIGI, CFAP52, CEACAM1, TRPC1, PCDHB6, AMIGO3, MYOZ1, ARHGAP32, TULP4, MAPRE2, PRPH, SHF, AHNAK,
TFF3, EBF3, LTBP1, HES7, APBA1, ZNF703, TTR, ECE2, LIMS2, PCDHA1, BCO2, DDR1, TNFSF13, MTURN, MCAM, DEFB126, NSG1, ZNF750, CHRD, VWDE, MRC2, FBP1, GMFG, GALNT12, ST8SIA4,
RIMBP3B, CMTM3, MAN1C1, CACNA1G, ZYG11A, BEND5, NHLRC4, ITPKA, UBA7, RHBDL2, EMID1, STK3, FBXL7, ZNF716, SRCIN1, KIAA0408, NINL, PSG7, GRIK2, ANK3, CEACAM7, GAB3, FAM110C, REEP2, TRIM34,
IRX3, SLC30A10, SLC25A29, CHRNA3, RCAN2, ETNK2, SI, FZD2, MBD5, B3GALT4, HTRA1, CEACAM6, EFR3B, OCA2, LRRC15, BMERB1, RAB37, COLQ, RAI2, PCDHB13, SERHL2, MTSS1, FNDC5, ABHD15, FNDC4,
NTF4, FZD3, ST3GAL5, MAP6, UNC5B, SUSD6, REEP1, DZIP1L, AICDA, MDGA1, NTN4, RHOBTB1, SPTAN1, ZFHX4, ADGRV1, PGAP1, HOXC13, RIMS3, CACNA1C, ST7, RANBP3L, HYAL1, GPA33, ZNF90, ANO2,
USP54, DLG2, SDC4, APOBEC3D, DISC1, PROS1, XKR6, SORL1, IL17D, PTPRR, DDIT4L, STMN3, ABCA1, RNF43, CPE, APOBEC3H, NMNAT2, ERICH5, OIT3, ITGB4, PGAP4, EPHB6, GRK4, LPCAT3, KANK4,
SMCO3, GLRX, LRRC2, ABCC8, CHD6, CYB561A3, ITGA3, PLEKHA2, COMP, PSG4, SEMA5B, BDH2, ITGBL1, PGM2L1, PBXIP1, IQCN, AKR1C1, PRKN, SLIT1, PCDHB8, SCUBE2, LY6G5C, CITED2, PITX1, CDK17,
RIMBP3C, KCTD16, PBX1, EXTL1, SLC37A1, MAB21L4, SHISA3, PCSK5, RSPH4A, HIVEP3, HHIPL1, PCDHB10, TMPRSS6, C1R, ITGA1, FAM43B, ZNF385B, IFI27L1, GPR143, SLC17A4, AEBP1, AKR1C4, GPLD1, TUBB3, LMO7,
P2RX6, PHLDB1, ATP2B1, BEND6, CFAP69, RALGPS1, EPB41L4B, ZNF728, ADGRG6, PNMA2, TNIK, NALF1, LASP1, ZFTA, PLA2G2A, MYLK4, CDC42EP3, EML5, INSL5, SPTLC3, STAC, NBEA, PCDHB16, ZNF711, MFSD6,
DPYSL2, ACKR5, AKR1C2, LINGO2, RBFOX1, PCARE, SH2D3C, TRPS1, TMCC2, PLCG2, ZBTB43, SLC4A11, ENTREP2, DDAH2, NFAM1, EPB41L1, LGI4, AKR1C3, ZNF595, MET, PSG8, RCOR2, BTD, SALL2, LURAP1L,
SLC45A1, SALL4, ZNF732, CDH18, STBD1, IFI27L2, MAMDC2, ZNF718, SAG, TMEM150C, MAMLD1, DMKN, LEPR, SP5, SQOR, HS6ST2, SERPINB5, VPS37D, MYO1D, CERCAM, SLC12A6, LMOD3, APOBEC3F, VSTM2L, PIGZ,
PLEK, FN1, PADI1, SLC39A8, ZNF117, CFAP74, PLXND1, GPR137C, PSG9, MOB3C, SLCO5A1, PLXNA3, CFAP68, ZNF708, CDKN2B, P2RX7, APOBEC3B, ABTB1, MACIR, CCDC178, CNBD1, CDKN2A, PLEKHB1, GRAMD1C, ADAM20,
CHGA, EBF4, PTPRB, ZNF462, HACD1, COBL, ZBTB46, ITGB2, FBXO2, FAM222B, TFEB, RIT2, PTPRK, SMAD3, LRRC4C, SESN3, ARHGAP20, NR4A2, PRKG2, HOXC8, BDNF, ANO10, PPEF1, USP11, PSG1,
TSPYL5, PCDHGA8, DUSP19, TNS2, FOSL2, PCDHB9, ACACB, KCNK13, DENND2B, HOXC4, ANTXR1, SERAC1, ACP3, ZNF490, BANK1, IL1B, NRG3, BHLHE41, THBS4, FLT3, PSG6, GPR161, ABCG1, F2R, CAPS2,
KMT2C, FNDC11, SLC25A18, CSMD1, GRIK1, INSL6, PCBP4, ARRDC3, RGL1, SLC22A15, SMARCD3, APOBEC3G, FRY, PPP1R18, TMEM86A, PABPC5, DDC, MYOZ3, LPCAT4, MTMR10, ZBTB34, FHOD3, HACL1, PSG3, GASK1B,
SGMS1, IL4R, LEF1, FMO4, SLC22A8, TMEM158, PIK3IP1, DMRTC1B, BMF, MME, SERHL, RET, KCNMB4, ZSWIM6, C1QTNF6, TAFA2, CLIP2, UXT, ARL15, SAMD12, GPRC5C, UMODL1, CCNJL, PRELID2, DIPK2B,
GARNL3, BARX1, ST18, FLOT2, CA12

Gene list: PMC5342763-oncotarget-07-75585-s002.xlsx-Pattern 3 Up During NED-Supplementary File 1 Pattern 3 Genes Upregulated In LNCaP-DHT
Study: PMC5342763
